Fatigue
Homo sapiens, Comparative Toxicogenomics Database

Identifier: MESH:D005221

Therapeutic target genes (1):
- EPO (erythropoietin): PMID 18695134

Marker or mechanism genes (4):
- IFNA2 (interferon alpha 2): PMID 8759893
- SOD1 (superoxide dismutase 1): PMID 28123103
- TGFBR2 (transforming growth factor beta receptor 2): PMID 16885183
- TNFRSF10A (TNF receptor superfamily member 10a): PMID 19652058
